cation:sugar symporter activity (GO:0005402)
Drosophila melanogaster, FlyEnrichr library GO Molecular Function 2018

Set type: genes annotated to a Gene Ontology molecular function

Genes (20):
- CG1208 (uncharacterized protein)
- CG1213 (uncharacterized protein)
- CG14605 (uncharacterized protein)
- CG14606 (uncharacterized protein)
- CG15406 (uncharacterized protein)
- CG15408 (uncharacterized protein)
- CG31100 (uncharacterized protein)
- CG3285 (uncharacterized protein)
- CG33281 (uncharacterized protein)
- CG33282 (uncharacterized protein)
- CG4607 (uncharacterized protein)
- CG6484 (uncharacterized protein)
- CG8249 (uncharacterized protein)
- CG8837 (uncharacterized protein)
- Glut3 (Glucose transporter type 3)
- nebu (nebulosa)
- pippin (pippin)
- sut4 (sugar transporter 4)
- Tret1-1 (Trehalose transporter 1-1)
- Tret1-2 (Trehalose transporter 1-2)
